Organism: Homo sapiens
Source: GeneSigDB
Tissue: Liver
Study organism: Human
Platform: affy_HC_G110
Source paper: PMID 12935928, Table31

Genes (12):
- CYP2A13 (cytochrome P450 family 2 subfamily A member 13)
- CYP2A7 (cytochrome P450 family 2 subfamily A member 7)
- CYP2C8 (cytochrome P450 family 2 subfamily C member 8)
- CYP2C9 (cytochrome P450 family 2 subfamily C member 9)
- CYP3A4 (cytochrome P450 family 3 subfamily A member 4)
- CYP4F2 (cytochrome P450 family 4 subfamily F member 2)
- DDT (D-dopachrome tautomerase)
- IGFBP4 (insulin like growth factor binding protein 4)
- IL4R (interleukin 4 receptor)
- MT1G (metallothionein 1G)
- NR1I3 (nuclear receptor subfamily 1 group I member 3)
- PPP1R1A (protein phosphatase 1 regulatory inhibitor subunit 1A)

Signature: Liver_Nagata03_13genes
Table 3. Genes expressed significantly lower in the HBT group than in the NDL group Only the 13 genes that showed a more than 2.5-fold decrease in expression level on average in HBT group (n=16) compared to NDL group (n=14) that were statistically significant at P<0.01 are listed. The mean levels of signal intensity for each gene in NDL group and HBT group  and the ratio of the mean level of signal intensity for each gene (mean of NDL/mean of HBT) are also shown. Probe name is the identification number of the oligonucleotide probe set for genes determined by Affymetrix.  * Mean levels of signal intensity for each gene in NDL group.  ** Mean levels of signal intensity for each gene in HBT group.  *** Ratio of mean level of signal intensity for each gene (mean of NDL/mean of HBT).  **** P value obtained with Mann-Whitney U test.
